autosomal recessive distal hereditary motor neuronopathy
Xenopus laevis, Alliance of Genome Resources disease annotations

A spinal muscular atrophy that has material basis in autosomal recessive inheritance.

Identifier: DOID:0111197
Synonyms: autosomal recessive distal spinal muscular atrophy
Parent terms: is a autosomal recessive disease; is a spinal muscular atrophy
Child terms with annotated genes: autosomal recessive distal hereditary motor neuronopathy 6 (2); autosomal recessive distal hereditary motor neuronopathy 7 (2); autosomal recessive distal hereditary motor neuronopathy 8 (2); autosomal recessive distal hereditary motor neuronopathy 9 (1); autosomal recessive distal hereditary motor neuronopathy 10 (2); autosomal recessive distal hereditary motor neuronopathy 1 (1); autosomal recessive distal hereditary motor neuronopathy 2 (1); autosomal recessive distal hereditary motor neuronopathy 4 (2); autosomal recessive distal hereditary motor neuronopathy 5 (2)
Evidence codes: IEA electronic annotation

Associated genes (2):
- rtn2.L (reticulon 2 L homeolog): implicated via orthology, IEA based on RTN2 (Hsa)
- rtn2.S (reticulon 2 S homeolog): implicated via orthology, IEA based on RTN2 (Hsa)

Further genes annotated to more specific terms (15):
coq7.L dnajb2.L dnajb2.S ighmbp2.L plekhg5.L plekhg5.S reep1.L reep1.S sigmar1.L sord.L sord.S vrk1.L vrk1.S vwa1.L vwa1.S
